# short chain acyl-CoA dehydrogenase deficiency

Organism: Mus musculus
Source: Rat Genome Database disease ontology annotations
Evidence codes: IAGP association of genotype and phenotype; ISO sequence orthology

A lipid metabolism disorder that is characterized by deficiency of the enzyme short chain acyl-CoA dehydrogenase that results in the inability to convert short chain fatty acids.

Genes annotated directly (2):
- Echdc1 (enoyl Coenzyme A hydratase domain containing 1): ISO from ClinVar PMID:25741868
- Acads (acyl-Coenzyme A dehydrogenase, short chain): IAGP from MouseDO; ISO from CTD; ISO from OMIM; 1 more

Identifier: DOID:0080154
Synonyms: ACADSD; ACADS deficiency; Acyl-Coa dehydrogenase, short-chain, deficiency of; Deficiency of Butyryl-Coa Dehydrogenase; Lipid-Storage Myopathy Secondary to Short-Chain Acyl-Coa Dehydrogenase Deficiency; SCADD
Parent terms: is a lipid metabolism disorder
